GO term: G protein-coupled UDP receptor activity
Species: Homo sapiens
Database: Gene Ontology annotations
Description: Combining with a nucleotide and transmitting the signal to a heterotrimeric G-protein complex to initiate a change in cell activity, activated by UDP.
Identifier: GO:0045029
Parent terms: is a G protein-coupled pyrimidinergic nucleotide receptor activity
Aspect: molecular function
Evidence codes: IBA biological aspect of ancestor; IDA direct assay; IEA electronic annotation; NAS non-traceable author statement

Genes annotated directly (2):
- P2RY14 (purinergic receptor P2Y14): enables, NAS PMID:10753868
- P2RY6 (pyrimidinergic receptor P2Y6): enables, IDA (part of cellular response to pyrimidine ribonucleotide) PMID:8670200; IBA; IEA
